complex cortical dysplasia with other brain malformations 11
Rattus norvegicus, Alliance of Genome Resources disease annotations

A complex cortical dysplasia with other brain malformations characterized by dilated ventricles and reduced white matter and associated with axonal developmental defects that has material basis in homozygous or compound heterozygous mutation in the KIF26A gene on chromosome 14q32.

Identifier: DOID:0061142
Synonyms: CDCBM11
Parent terms: is a autosomal recessive disease; is a complex cortical dysplasia with other brain malformations
Evidence codes: IEA electronic annotation

Associated genes (1):
- Kif26a (kinesin family member 26A): implicated via orthology, IEA based on KIF26A (Hsa)
